Disease: developmental and epileptic encephalopathy 42A
Species: Rattus norvegicus
Database: Rat Genome Database disease ontology annotations
Description: A developmental and epileptic encephalopathy characterized by onset of seizures in the first hours or days of life and global developmental delay with severely impaired intellectual development that has material basis in heterozygous mutation in the CACNA1A gene on chromosome 19p13.
Identifier: DOID:0080454
Synonyms: CACNA1A-related complex neurodevelopmental disorder; DEE42; DEE42A; developmental and epileptic encephalopathy 42; early infantile epileptic encephalopathy 42; early infantile epileptic encephalopathy 42A
Parent terms: is a early infantile epileptic encephalopathy; is a autosomal dominant disease; is a developmental and epileptic encephalopathy
Evidence codes: ISO sequence orthology

Genes annotated directly (2):
- Cacna1a (calcium voltage-gated channel subunit alpha1 A): ISO from OMIM; ISO from ClinVar PMID:10024348
- Cacna1c (calcium voltage-gated channel subunit alpha1 C): ISO from ClinVar PMID:25741868
